# podosome assembly

Organism: Bos taurus
Source: Gene Ontology annotations
Aspect: biological process
Evidence codes: IEA electronic annotation; ISS sequence or structural similarity

The aggregation, arrangement and bonding together of a set of components to form a podosome, an actin-rich adhesion structure characterized by formation upon cell substrate contact and localization at the substrate-attached part of the cell.

Genes annotated directly (2):
- DBNL (drebrin like): involved in, ISS
- FARP2 (FERM, ARH/RhoGEF and pleckstrin domain protein 2): involved in, IEA

Identifier: GO:0071800
Parent terms: is a protein-containing complex assembly; is a plasma membrane bounded cell projection assembly
